# synaptic vesicle

Organism: Homo sapiens
Source: miEAA, miRPathDB GO Cellular component mature

microRNAs (4):
hsa-miR-3154 hsa-miR-3677-3p hsa-miR-6758-5p hsa-miR-6856-5p
